DG(16:0/0:0/22:2n6)
Homo sapiens, Harmonizome dataset HMDB Metabolites of Enzymes

Link: http://www.hmdb.ca/metabolites/HMDB56027
Set type: metabolite
Association: protein-metabolite associations by manual literature curation
Measurement: association by literature curation

Genes (108):
- PLPP2 (phospholipid phosphatase 2)
- UNC13C (unc-13 homolog C)
- DGKK (diacylglycerol kinase kappa)
- RASGRP1 (RAS guanyl releasing protein 1)
- RASGRP2 (RAS guanyl releasing protein 2)
- ARHGEF28 (Rho guanine nucleotide exchange factor 28)
- PNLIPRP1 (pancreatic lipase related protein 1)
- KSR2 (kinase suppressor of ras 2)
- RAPGEF2 (Rap guanine nucleotide exchange factor 2)
- RAF1 (Raf-1 proto-oncogene, serine/threonine kinase)
- GMIP (GEM interacting protein)
- ARHGEF2 (Rho/Rac guanine nucleotide exchange factor 2)
- PLPP1 (phospholipid phosphatase 1)
- PRKCB (protein kinase C beta)
- PLCG2 (phospholipase C gamma 2)
- PLCD1 (phospholipase C delta 1)
- PRKCQ (protein kinase C theta)
- PRKD3 (protein kinase D3)
- CIT (citron rho-interacting serine/threonine kinase)
- KSR1 (kinase suppressor of ras 1)
- DGKA (diacylglycerol kinase alpha)
- UNC13B (unc-13 homolog B)
- AWAT2 (acyl-CoA wax alcohol acyltransferase 2)
- PLCH2 (phospholipase C eta 2)
- ROCK1 (Rho associated coiled-coil containing protein kinase 1)
- DAGLB (diacylglycerol lipase beta)
- PLEKHM1 (pleckstrin homology and RUN domain containing M1)
- PRKCD (protein kinase C delta)
- TRPC7 (transient receptor potential cation channel subfamily C member 7)
- PRKCI (protein kinase C iota)
- RASSF1 (Ras association domain family member 1)
- CDS1 (CDP-diacylglycerol synthase 1)
- LIPC (lipase C, hepatic type)
- PRKCE (protein kinase C epsilon)
- PITPNM1 (phosphatidylinositol transfer protein membrane associated 1)
- AKAP13 (A-kinase anchoring protein 13)
- DGKG (diacylglycerol kinase gamma)
- DGKI (diacylglycerol kinase iota)
- PLPP3 (phospholipid phosphatase 3)
- PRKCZ (protein kinase C zeta)
- SGMS2 (sphingomyelin synthase 2)
- PLCB2 (phospholipase C beta 2)
- MOGAT1 (monoacylglycerol O-acyltransferase 1)
- DGKQ (diacylglycerol kinase theta)
- CEL (carboxyl ester lipase)
- DGAT1 (diacylglycerol O-acyltransferase 1)
- PCYT1A (phosphate cytidylyltransferase 1A, choline)
- PRKD1 (protein kinase D1)
- DAGLA (diacylglycerol lipase alpha)
- PNPLA3 (patatin like domain 3, 1-acylglycerol-3-phosphate O-acyltransferase)
- CDC42BPG (CDC42 binding protein kinase gamma)
- CDC42BPB (CDC42 binding protein kinase beta)
- PLCH1 (phospholipase C eta 1)
- PNPLA4 (patatin like domain 4, phospholipase and triacylglycerol lipase)
- VAV3 (vav guanine nucleotide exchange factor 3)
- TRPC6 (transient receptor potential cation channel subfamily C member 6)
- GAL3ST1 (galactose-3-O-sulfotransferase 1)
- LIPF (lipase F, gastric type)
- VAV2 (vav guanine nucleotide exchange factor 2)
- PLCE1 (phospholipase C epsilon 1)
- PRKCA (protein kinase C alpha)
- RASGRP4 (RAS guanyl releasing protein 4)
- AGK (acylglycerol kinase)
- AWAT1 (acyl-CoA wax alcohol acyltransferase 1)
- PLCG1 (phospholipase C gamma 1)
- PLCB1 (phospholipase C beta 1)
- ARAF (A-Raf proto-oncogene, serine/threonine kinase)
- PLCB3 (phospholipase C beta 3)
- PRKCG (protein kinase C gamma)
- PLCD3 (phospholipase C delta 3)
- SGMS1 (sphingomyelin synthase 1)
- PLEKHM3 (pleckstrin homology domain containing M3)
- MOGAT3 (monoacylglycerol O-acyltransferase 3)
- LIPG (lipase G, endothelial type)
- LPL (lipoprotein lipase)
- DGKD (diacylglycerol kinase delta)
- PLCD4 (phospholipase C delta 4)
- CHPT1 (choline phosphotransferase 1)
- CDC42BPA (CDC42 binding protein kinase alpha)
- STAC3 (SH3 and cysteine rich domain 3)
- BRAF (B-Raf proto-oncogene, serine/threonine kinase)
- PLCZ1 (phospholipase C zeta 1)
- CDIPT (CDP-diacylglycerol--inositol 3-phosphatidyltransferase)
- PNLIPRP3 (pancreatic lipase related protein 3)
- DGAT2 (diacylglycerol O-acyltransferase 2)
- UNC13A (unc-13 homolog A)
- PLCB4 (phospholipase C beta 4)
- PRKCH (protein kinase C eta)
- PNLIPRP2 (pancreatic lipase related protein 2 (gene/pseudogene))
- CDS2 (CDP-diacylglycerol synthase 2)
- PRKD2 (protein kinase D2)
- MYO9B (myosin IXB)
- PNLIP (pancreatic lipase)
- LIPE (lipase E, hormone sensitive type)
- PGS1 (phosphatidylglycerophosphate synthase 1)
- MOGAT2 (monoacylglycerol O-acyltransferase 2)
- ROCK2 (Rho associated coiled-coil containing protein kinase 2)
- SLC27A1 (solute carrier family 27 member 1)
- TRPC3 (transient receptor potential cation channel subfamily C member 3)
- DGKH (diacylglycerol kinase eta)
- DEF8 (differentially expressed in FDCP 8 homolog)
- DGKE (diacylglycerol kinase epsilon)
- ARHGAP29 (Rho GTPase activating protein 29)
- PNPLA2 (patatin like domain 2, triacylglycerol lipase)
- DGKB (diacylglycerol kinase beta)
- TNS2 (tensin 2)
- ARHGAP45 (Rho GTPase activating protein 45)
- DGAT2L6 (diacylglycerol O-acyltransferase 2 like 6)
